Organism: Mus musculus
Source: MSigDB 2026.2.Mm, GO biological process

Members (21):
Ascl1, Chrd, Dbx1, Dll4, Dmrt3, Foxn4, Fuz, Gdf11, Gli2, Gli3, Ift122, Ift88, Intu, Lhx3, Nkx2-2, Rab23, Reln, Shh, Smo, Sox1, Sufu

Set: GOBP_SPINAL_CORD_PATTERNING
spinal cord patterning
Exact source: GO:0021511
